Organism: Homo sapiens
Source: Rat Genome Database disease ontology annotations
Evidence codes: EXP inferred from experiment; IAGP association of genotype and phenotype; ISS sequence or structural similarity

Genes annotated directly (1):
- KCNJ10 (potassium inwardly rectifying channel subfamily J member 10): EXP from CTD; IAGP from ClinVar; IAGP from OMIM; 13 more

Disease: EAST syndrome
A syndrome characterized by seizures, sensorineural deafness, ataxia, mental retardation, and electrolyte imbalance and has material basis in homozygous or compound heterozygous mutation in the KCNJ10 gene on chromosome 1q23.
Identifier: DOID:0060484
Synonyms: epilepsy, ataxia, sensorineural deafness and tubulopathy; seizures, sensorineural deafness, ataxia, intellectual disability, and electrolyte imbalance syndrome; seizures, sensorineural deafness, ataxia, mental retardation and electrolyte imbalance; SESAMES; SeSAME syndrome
Parent terms: is a autosomal recessive disease; is a sensorineural hearing loss; is a intellectual disability; is a visual epilepsy; is a syndrome
